Phenotype: impaired behavioral response to alcohol
Species: Mus musculus
Database: Mouse Genome Informatics, Mammalian Phenotype annotations of single-gene genotypes
Description: decreased sensitivity to alcohol resulting in a behavioral response, such as induced hyperactivity or stereotypic behavior, or increased dosage threshold for the appearance of the behavioral response
Identifier: MP:0009755
Synonyms: impaired behavioural response to alcohol
Parent terms: is a impaired behavioral response to addictive substance; is a abnormal behavioral response to alcohol

Genes whose perturbation gives this phenotype (11):
- Taok3 (TAO kinase 3): Taok3<Gt(RRK451)Byg>/Taok3<+> PMID:23227189
- Gm41261 (predicted gene, 41261): Gm41261<em1Geh>/Gm41261<em1Geh> PMID:38373108
- Adora2a (adenosine A2a receptor): Adora2a<tm1Map>/Adora2a<tm1Map> PMID:11166335
- Prkcg (protein kinase C, gamma): Prkcg<tm1Stl>/Prkcg<tm1Stl> PMID:7731960; Prkcg<tm1Stl>/Prkcg<tm1Stl> PMID:10195808
- Trpv1 (transient receptor potential cation channel, subfamily V, member 1): Trpv1<tm1Jul>/Trpv1<tm1Jul> PMID:19705551
- Cacna1b (calcium channel, voltage-dependent, N type, alpha 1B subunit): Cacna1b<tm1Hssh>/Cacna1b<tm1Hssh> PMID:15525770
- Slc29a1 (solute carrier family 29 (nucleoside transporters), member 1): Slc29a1<tm1Msg>/Slc29a1<tm1Msg> PMID:15258586
- Npy1r (neuropeptide Y receptor Y1): Npy1r<tm1Tped>/Npy1r<tm1Tped> PMID:11826154
- Drd2 (dopamine receptor D2): Drd2<tm1Low>/Drd2<tm1Low> PMID:10196569; Drd2<tm1Low>/Drd2<+> PMID:10196569
- Taok2 (TAO kinase 2): Taok2<tm1.2Dkap>/Taok2<tm1.2Dkap> PMID:22883308
- Htr6 (5-hydroxytryptamine (serotonin) receptor 6): Htr6<tm1Tct>/Htr6<tm1Tct> PMID:16452990
